Organism: Escherichia coli K-12
Source: Gene Ontology annotations
Aspect: biological process
Evidence codes: IDA direct assay

Genes annotated directly (3):
- dnaE (DNA polymerase III subunit alpha): involved in, IDA PMID:8702818
- dnaQ (DNA polymerase III subunit epsilon): involved in, IDA PMID:8702818
- holE (DNA polymerase III subunit theta): involved in, IDA PMID:8702818

Complexes and other annotated entities (1):
- DNA polymerase III core complex: involved in, IDA PMID:8702818

Further genes annotated to more specific terms (1):
- ygdG (flap endonuclease)

GO term: lagging strand elongation
The process in which an existing DNA strand is extended in a net 3' to 5' direction by activities including the addition of nucleotides to the 3' end of the strand, complementary to an existing template, as part of DNA replication. Lagging strand DNA elongation proceeds by discontinuous synthesis of short stretches of DNA, known as Okazaki fragments, from RNA primers; these fragments are then joined by DNA ligase. Although each segment of nascent DNA is synthesized in the 5' to 3' direction, the overall direction of lagging strand synthesis is 3' to 5', mirroring the progress of the replication fork.
Identifier: GO:0006273
Parent terms: is a DNA strand elongation involved in DNA replication
Child terms with annotated genes: DNA replication, Okazaki fragment processing (1)
